Organism: Mus musculus
Source: Enrichr library Allen Brain Atlas
Set type: genes expressed above or below the brain average in a brain structure
Resource: http://www.brain-map.org/

Up-regulated or higher (301):
Aanat, Abca1, Acp6, Adam9, Adamts14, Adamts3, Agap1, Agps, Agtr2, Akr1e1, Alg14, Als2cl, Anxa9, Aoc2, Ap1m2, Art5, Atp1b4, B9d1, Bcas1, Bche, Best1, Bfsp2, Bpifb6, Brca1, Brf2,
Btnl9, C10ORF88, C16ORF54, C18ORF8, C19ORF81, C1ORF158, C2ORF43, C2ORF61, C3ORF17, C4ORF51, C9ORF64, C9ORF85, Ca1, Caprin1, Caprin2, Cc2d1b, Ccdc126, Ccdc42, CCL3L3, Ccna2, Cd151, Cdhr3, Cdkl1, Cdx4, Chpf,
Cmc1, Ccr4, Col14a1, Coq10a, Crygn, Cspg4, Cxxc4, Cyp7a1, Dach2, Dcun1d4, Ddx52, Dis3, Dlgap5, Dlx4, Dmp1, Dnmt3a, Dnmt3b, Drc2, Dtymk, Eci2, Eef1akmt2, Elmod2, Ephb2, Epm2a, Eral1,
Esrrg, Etfrf1, Ethe1, Fanci, Fastkd1, Fbxo40, Fbxo5, Fdx1, Fes, Fgf16, Fgfrl1, Fmo3, Fut9, Galr2, Gata1, Gatc, Gem, Gga3, Ggps1, Glb1l, Gltpd2, Gmnn, Gmpr, Gne, Gpat3,
Gpr107, Gpr180, Gpr183, Gsdmd, Gstm3, Gtf2h4, H1f3, Hat1, Hccs, Hdhd3, Helq, Hhatl, Hibch, Hmbs, Hmx1, Hormad1, Hpn, Iah1, Igsf10, Il13ra2, Il7, Ing3, Ino80d, Itga2, Itga9,
Itgax, Itpr2, Kbtbd3, Kcnj1, Kcnrg, Kera, KIAA0040, KIAA0430, Sco1, Klk14, Krt13, Lgals2, Lipe, LOC100505478, LOC101928991, Lpcat2, Lrba, Lrrc26, Lrrc27, Lsm3, Lyz1, Lyzl6, Mafk, MAGEA11, Mapkbp1,
Marveld2, Mbnl1, Mcf2, Megf11, Mep1b, Mogs, Mre11a, Mrm3, Mrpl22, Mrpl46, Mrpl47, Mrpl52, Mrpl54, Mrps2, Ms4a5, Msh2, Naa50, Ncr1, Ndufb2, Neurog3, Nhlrc1, Nhs, Nif3l1, Ninj1, Nipal1,
Nipbl, Nlrc3, Nod1, Nr2c2ap, Nsd2, Nup205, Ocel1, Odf1, Ooep, Or10w1, Or13g1, Osbpl7, Osm, Ovch2, P2ry2, Pals1, Pard6a, Parp2, Pcyox1l, Pde12, Phf6, Phox2b, Pias4, Pigb, Pigg,
Pilra, Pjvk, Pkp1, Plcd4, Plekha3, Plekha8, Plekhn1, Plpp5, Pms1, Pom121l2, Popdc2, Prmt3, Prss37, Pycr2, Qtgal, Qtrt2, Rab32, Rad1, Rassf6, Rel, Ric3, Rinl, Rpain, Rpgrip1l, Rpp30,
Rragb, Rsbn1l, Rtkn2, S100a13, Sall4, Scgb3a1, Sdr39u1, Sec31a, Senp5, Serpina12, Sftpc, Shisal2b, Shroom4, SIGLEC8, Six6, Slc10a3, Slc24a1, Slc27a2, Slc28a1, Smad6, Sox11, Sp7, Spata21, Spr, Ssbp1,
Stk31, Tacr2, Tas1r1, TAS2R1, Tbc1d2b, Tceal7, Me1, Tet3, Tff3, Timm10, Timm8a1, Tm2d1, Tmem126b, Tmem45a, Tmem80, Tmem86b, Tmem87a, Tnfaip3, Tnni1, TP53BP2, Tpmt, Trex2, Trim72, Trmu, Ttk,
Ttc9c, Tyms, Tyw2, Ubd, Ube2r2, Ubr1, Ufd1, Usp8, Vgll1, Vsx1, Vwa2, Wdr81, Wtap, Wwox, Xk, Zbtb6, Zdhhc1, Zdhhc3, Zfand2a, Zfp30, Zfp354b, Zfp367, ZNF444, ZNF449, ZNF454,
ZNF519

Down-regulated or lower (300):
Cst11, Krt7, Tspan10, Marveld1, Hmgcs2, Epor, Alg9, Gpc4, Armc5, Trpc7, Gfpt2, Svbp, Cldn18, Rassf1, Alg3, Polr3f, Adamts8, Prr9, Top2a, Agap2, Eif4ebp1, Nox4, Mpzl2, Zdhhc23, Aloxe3,
Slc66a1, Cwf19l1, Necap2, Boll, Tmem154, Ung, Uggt2, Enox1, Dpagt1, Taf12, Tcea1, Mas1, Spata4, Clybl, Mgam, Lsm2, Olah, Gk, Crip1, Crabp2, Jam2, ZNF7, Zscan20, Anpep, Lcn6,
Depdc1b, Crebzf, Ereg, Krt39, Zfpl1, Or2b11, Ccn5, Tbc1d16, Lysmd3, Id2, Igfbp1, Cav3, Wdr38, Gldn, Or6a2, Amn, Ston1, Il17b, Pprc1, Rnft2, Nck2, Rbbp8, Fah, AKR1C4, Plek2,
Trib3, Shisa2, Fbp2, F3, Uqcrq, Klhl31, Tmem179b, Fancl, Fos, Zfp354a, Fasl, Nxph2, Setbp1, Usp42, Il34, Myoz1, Ltf, Tec, Lctl, Gpx7, OR2T8, Asf1b, Cbx7, Nemp1, Wdr64,
Zc3h10, Rlbp1, Kirrel2, Fgd6, C17ORF104, Dmbt1, Mogat2, Maob, Exoc6, Proc, MRGPRX4, Txndc12, Myod1, Tmem53, Snrnp70, Cxcl13, Actn2, Rnase13, Etaa1, Prdm9, Aqr, Bnip2, P2ry10, Fcsk, Tom1,
Dnmt3l, Vangl1, Cyyr1, Ptx4, Zswim3, Rbm39, Psme1, Senp1, Sergef, Smtnl2, Ulbp1, Tmem119, Acss1, Mcm3, Large2, Slc66a2, Casp8, Pof1b, Pcdha2, Fancb, Gpc6, Pheta2, Gpx8, Plac1, Lox,
Slc12a7, Zfp551, Dclre1b, Epsti1, Xrcc2, Cldn4, Zbtb8a, Or4k2, Xpo1, Efhd1, Slc46a2, Cbx2, Fmo2, Cd300e, Aknad1, Smagp, Syt8, Spmap2l, Slc25a38, Aebp1, Klf4, Ccdc7a, Cldn8, Tent5b, Gdf2,
Tfap2d, Bspry, Sar1a, COMMD3-BMI1, Vax1, Cldn6, Cimap1a, Mgat1, Gldc, Zxdc, Slc4a1ap, Rad9b, Gnat2, Dhfr, Krt8, Stoml3, Calr3, Vav1, Igsf8, Actl9, Pnliprp2, Sardh, Ahsg, Tmem95, Ccdc27,
Lyg1, Susd5, Kif11, Serpinb11, Mycbpap, Or2t6, Osgep, Mei1, Spata2, Krt81, Vamp2, C1QTNF9B, Foxg1, Cyp26a1, Scn3a, Lhx2, Csta1, Tmem219, Wt1, Rnf169, Pcdhga7, Eif5a, Ramp1, Fcer1g, Unc5d,
Rcc1, C11ORF94, Stag3, Utp23, Sh3bp2, Rad51ap1, Tmem144, Scn7a, Dennd10, Mageh1, Scgb3a2, Arr3, Rfesd, Tbc1d21, Dera, Rtl4, Mpo, Golph3l, Ucma, H2ac15, Or52i2, Sla2, Slc47a1, Zcchc9, Rfx6,
Cdc42ep2, Mki67, Lif, Kcng3, Gtsf1l, Gnpat, Pdx1, C19ORF25, Sec63, C9ORF40, Tgm4, Arhgap30, Nupr1, Slc33a2, Lipg, Cd86, Matn4, Or2t1, Cpne5, C16ORF96, Pgm2, ZNF778, Or51d1, Uhrf1, Clec4g,
Il13ra1, Tm9sf1, Chst14, Dapk2, Fancc, Ebp, Rfx3, Gsg1, Dnajb13, Rab5c, C3ar1, Smtn, Lrriq4, Hyal1, Trp53rkb, Rbm4b, Actl7b, Mfsd2b, Emcn, Gcat, Zdhhc11, Ttll3, Rbp4, Polr2d, Or56a3

Gene list: intermediate stratum of r3Ve
